Set: metanephric collecting duct development
Species: Homo sapiens
Database: Harmonizome dataset GO Biological Process Annotations 2025
Description: The process whose specific outcome is the progression of a collecting duct in the metanephros over time, from its formation to the mature structure. The collecting duct responds to vasopressin and aldosterone to regulate water, electrolyte and acid-base balance. The collecting duct is the final common path through which urine flows before entering the ureter and then emptying into the bladder. (Gene Ontology, GO_0072205)
Link: http://amigo.geneontology.org/amigo/term/GO:0072205
Set type: biological process
Association: gene-biological process associations from curated gene annotations
Measurement: association by literature curation

Genes (5):
PAX2, PKD1, PTCH1, SHH, WNT7B
